Organism: Homo sapiens
Source: MSigDB 2026.2.Hs, GO biological process

Members (60):
- ACTA2 (actin alpha 2, smooth muscle)
- AGTR2 (angiotensin II receptor type 2)
- ANGPT1 (angiopoietin 1)
- ANGPT2 (angiopoietin 2)
- AQP1 (aquaporin 1 (Colton blood group))
- BASP1 (brain abundant membrane attached signal protein 1)
- BMP4 (bone morphogenetic protein 4)
- BMP7 (bone morphogenetic protein 7)
- CD24 (CD24 molecule)
- CD34 (CD34 molecule)
- CFLAR (CASP8 and FADD like apoptosis regulator)
- COL4A3 (collagen type IV alpha 3 chain)
- COL4A4 (collagen type IV alpha 4 chain)
- CR1 (complement C3b/C4b receptor 1 (Knops blood group))
- EDN1 (endothelin 1)
- EDNRA (endothelin receptor type A)
- EGR1 (early growth response 1)
- ENPEP (glutamyl aminopeptidase)
- FOXC1 (forkhead box C1)
- FOXJ1 (forkhead box J1)
- HES1 (hes family bHLH transcription factor 1)
- HEYL (hes related family bHLH transcription factor with YRPW motif like)
- IL6R (interleukin 6 receptor)
- IQGAP1 (IQ motif containing GTPase activating protein 1)
- ITGB3 (integrin subunit beta 3)
- JAG1 (jagged canonical Notch ligand 1)
- KLF15 (KLF transcription factor 15)
- LGR4 (leucine rich repeat containing G protein-coupled receptor 4)
- LHX1 (LIM homeobox 1)
- MAGI2 (membrane associated guanylate kinase, WW and PDZ domain containing 2)
- MEF2C (myocyte enhancer factor 2C)
- MIR125A (microRNA 125a)
- MPV17 (mitochondrial inner membrane protein MPV17)
- MTSS1 (MTSS I-BAR domain containing 1)
- MYO1E (myosin IE)
- NOG (noggin)
- NOTCH1 (notch receptor 1)
- NOTCH2 (notch receptor 2)
- NOTCH3 (notch receptor 3)
- NPHS1 (NPHS1 adhesion molecule, nephrin)
- NPHS2 (NPHS2 stomatin family member, podocin)
- OSR1 (odd-skipped related transcription factor 1)
- PAX2 (paired box 2)
- PDGFB (platelet derived growth factor subunit B)
- PDGFD (platelet derived growth factor D)
- PDGFRA (platelet derived growth factor receptor alpha)
- PDGFRB (platelet derived growth factor receptor beta)
- PECAM1 (platelet and endothelial cell adhesion molecule 1)
- PLCE1 (phospholipase C epsilon 1)
- PODXL (podocalyxin like)
- PPP3CA (protein phosphatase 3 catalytic subunit alpha)
- PROM1 (prominin 1)
- PTPRO (protein tyrosine phosphatase receptor type O)
- RET (ret proto-oncogene)
- SERPINB7 (serpin family B member 7)
- SULF1 (sulfatase 1)
- SULF2 (sulfatase 2)
- TCF21 (transcription factor 21)
- TEK (TEK receptor tyrosine kinase)
- WT1 (WT1 transcription factor)

Set: GOBP_GLOMERULUS_DEVELOPMENT
glomerulus development
Exact source: GO:0032835
